microRNA: mmu-miR-466h
Species: Mus musculus
Database: miRecords validated targets

Validated targets (5):
- Bcl2l2 (BCL2-like 2): PMID 21337326
- Birc6 (baculoviral IAP repeat-containing 6): PMID 21337326
- Dad1 (defender against cell death 1): PMID 21337326
- Smo (smoothened, frizzled class receptor): PMID 21337326
- Stat5a (signal transducer and activator of transcription 5A): PMID 21337326
